RAB3A
Homo sapiens, Harmonizome dataset MSigDB Cancer Gene Co-expression Modules

RAB3A, member RAS oncogene family.  (NCBI Entrez Gene Database, 5864)

Link: http://www.broadinstitute.org/gsea/msigdb/cards/MORF_RAB3A
Set type: co-expressed gene
Association: gene-gene associations by co-expression of genes across collections of microarray samples
Measurement: gene expression by microarray or RNA-seq

Genes (124):
ADAM7, AKAP5, ANGPTL7, AP4E1, ARHGEF9, ARNT2, ART3, ASTN1, ATP2A1, ATRNL1, AVPR1A, BAAT, BHMT, BRDT, BTN1A1, CAMK2N1, CBLIF, CD3G, CHM, CHRNA3, CRISP2, CST5, CUL3, CXCL6, DIO1,
DMP1, DNASE1L2, DNM1, DOC2A, DPP6, DSC1, EHD3, EIF2B1, EPB41L1, EPHA7, FAIM2, FOXN2, FSTL4, FXYD7, GABBR1, GABBR2, GABRB1, GAP43, GDI1, GK2, GPR176, GRM3, GRM8, HCG4, HIPK2,
HOXD9, IFNA4, IL18RAP, IPO8, IRGC, KCNA3, KCNH1, KCNQ2, KIF3C, KIF5C, KIT, KRT37, LCT, LOC81691, LRRTM2, MAP3K14, MLLT3, MPHOSPH8, MPPED2, MTRF1L, MUC7, MYCNOS, MYH7, NDRG4, NLGN4Y,
NPY5R, NRCAM, NTN3, ODF2, OPHN1, OPRPN, ORC4, PDE9A, PRORP, RAB3A, RAB6B, RALYL, RBM17, RCAN2, RFX1, RGS7, RPGRIP1, RPGRIP1L, RUNDC3A, SAA4, SEC14L2, SERPINC1, SH3GL2, SLC12A5, SLITRK2,
SMYD2, SNAP91, SPAG8, STXBP1, SULT4A1, SV2A, SV2B, SYN1, SYT1, SYT11, TAGLN3, TBC1D12, TBC1D31, TCF15, TEKT2, TNFSF11, UGT2B4, VAMP2, VPS41, WNT1, ZNF154, ZNF208, ZNF239, ZNF264
